# Klf3 (Kruppel-like transcription factor 3 (basic))

Organism: Mus musculus
Source: RegNetwork

Targets (1):
Ctbp2
